Structure: V5R
Species: Caenorhabditis elegans
Database: Alliance of Genome Resources curated wild-type expression
Description: Seam hypodermal cell, postembryonic blast cell
Identifier: WBbt:0004876
Parent terms: is a seam cell; is a V cell

Genes expressed here (21):
- cam-1 (Tyrosine-protein kinase receptor cam-1): (Nematoda Life Stage, in situ reporter) PMID:10476968
- cdh-3 (Cadherin-3): (Nematoda Life Stage, in situ reporter) PMID:9012534
- ceh-16 (Homeobox protein engrailed-like ceh-16): (Nematoda Life Stage, in situ reporter) PMID:15659483
- ceh-20 (Homeobox protein ceh-20): (Nematoda Life Stage, in situ reporter) PMID:15750187
- cki-1 (Cyclin-dependent kinase inhibitor 1): (Nematoda Life Stage, in situ reporter) PMID:9716524
- cnx-1 (Calnexin): (L2 larva Ce, in situ reporter) PMID:30908491
- cye-1 (G1/S-specific cyclin-E): (Nematoda Life Stage, immunohistochemistry) PMID:12606285
- daf-3 (Smad protein daf-3): (Nematoda Life Stage, in situ reporter) PMID:9334330
- dpy-19 (C-mannosyltransferase dpy-19): (Nematoda Life Stage, in situ reporter) PMID:11023868
- egl-18 (Putative transcription factor egl-18): (Nematoda Life Stage, in situ reporter) PMID:23633508
- hbl-1 (C2H2-type domain-containing protein;Hunchback-like protein): (Nematoda Life Stage, in situ reporter) PMID:9917360
- kcnl-2 (Calmodulin-binding domain-containing protein): (Nematoda Life Stage, in situ reporter) PMID:24040423
- lin-14 (Protein lin-14): (Nematoda Life Stage, immunohistochemistry) PMID:1916265; (Nematoda Life Stage, immunohistochemistry) PMID:2922060
- nhr-168 (Nuclear Hormone Receptor family): (Nematoda Life Stage, in situ reporter) PMID:11997343
- nhr-25 (Nuclear hormone receptor family member nhr-25): (Nematoda Life Stage, in situ reporter) PMID:10772806
- peb-1 (FLYWCH-type zinc finger-containing protein peb-1): (Nematoda Life Stage, immunohistochemistry) PMID:15581870
- plx-1 (Sema domain-containing protein): (Nematoda Life Stage, in situ reporter) PMID:11959816
- pry-1 (Axin-like protein pry-1): (Nematoda Life Stage, in situ reporter) PMID:12023307
- scc-1 (Sister chromatid cohesion protein 1): (Nematoda Life Stage, immunohistochemistry) PMID:12808038
- sox-2 (HMG box domain-containing protein;Transcription factor sox-2): (Nematoda Life Stage, RNA in situ) PMID:26153233
- ztf-6 (Zinc finger protein ztf-6): (L1 larva Ce, in situ reporter) PMID:29301976; (L2 larva Ce, in situ reporter) PMID:29301976
